# Heart-L2-Endothelial

Organism: Homo sapiens
Source: Enrichr library Azimuth 2023
Set type: marker genes of a cell type
Resource: https://azimuth.hubmapconsortium.org/

Genes (9):
NALF1, SLCO2A1, IL1R1, KCNIP4, VWF, LDB2, ANO2, POSTN, NRG3
